Organism: Danio rerio
Source: ZFIN single-gene phenotypes, by affected structure or process
Aspect: biological process

Genes whose perturbation gives this phenotype (1):
- jmjd6 (jumonji domain containing 6, arginine demethylase and lysine hydroxylase): (disrupted) WT + MO2-jmjd6 ZDB-PUB-041008-11

Phenotype: engulfment of apoptotic cell
The removal of the apoptotic cell by phagocytosis, by a neighboring cell or by a phagocyte.
Identifier: GO:0043652
Synonyms: engulfment of apoptotic cell corpse; engulfment of cell corpse
Parent terms: is a phagocytosis, engulfment; part of apoptotic cell clearance
